phosphoglycerate mutase activity
Bos taurus, Gene Ontology annotations

Catalysis of the reaction: (2R)-2-phosphoglycerate = (2R)-3-phosphoglycerate.

Identifier: GO:0004619
Synonyms: PGM
Parent terms: is a intramolecular phosphotransferase activity
Aspect: molecular function
Evidence codes: IBA biological aspect of ancestor; IEA electronic annotation; ISS sequence or structural similarity

Genes annotated directly (5):
- BPGM (bisphosphoglycerate mutase): enables, IEA
- E1B959: enables, IEA
- LOC112447087 (bisphosphoglycerate mutase): enables, IEA
- PGAM1 (phosphoglycerate mutase 1): enables, IEA; ISS; IBA
- PGAM2 (phosphoglycerate mutase 2): enables, IEA; IBA; ISS
